Organism: Homo sapiens
Source: Human Phenotype Ontology gene annotations

Genes with this phenotype in their diseases (1):
- UPB1 (beta-ureidopropionase 1): beta-ureidopropionase deficiency (OMIM:613161); Beta-ureidopropionase deficiency (ORPHA:65287, frequent)

Phenotype: Elevated urinary N-carbamyl-beta-aminoisobutyric acid level
The amount of N-carbamyl-beta-aminoisobutyric acid in the urine, normalized for urine concentration, is above the upper limit of normal.
Identifier: HP:6000623
Parent terms: is a Elevated urinary monocarboxylic acid level
